ZNF446 (zinc finger protein 446)
Homo sapiens, ChEA3 tissue library, hematopoietic

Content: genes co-expressed with the factor in samples of this tissue

Co-expressed genes (300):
RP11-185O21.1 CTC-370J7.1 RP11-553D4.2 RP11-697H9.5 PYY RP11-397G5.2 CTD-2538A21.1 SUMO2P16 LHX4 CRAT CTD-2576D5.2 EIF3EP1 CCL11 RP11-178D12.2 SETP15 ANAPC2 HNRNPA3P7 NEURL4 PARS2 HERC2P2 RP11-343C2.11 ZNF324 CHPF2 DCAF15 ZKSCAN4
RP11-365F18.6 ZNF668 TELO2 INPPL1 NDOR1 MAPK7 CICP14 AKT1 WASH5P PNPLA2 CAPN15 BRD2 RPL21P44 NOP53 LMF2 TMEM259 FBRS RALY CLCN7 PTTG1IP RP11-958N24.1 RP11-2C24.9 ZNF598 CDK16 CYP4Z1
PPP6R1 ARHGEF2 LENG8 CIC SUN2 TSC22D4 HNRNPL PBX2 ZDHHC8 RAB5C EIF4H PPAN-P2RY11 SIGIRR C8orf89 UBALD1 SNRNP70 MTA1 HDAC10 PRRC2A APH1A SBF1 REXO1 TRAF7 USP20 HNRNPA1P41
ATXN2L GRK2 PKD1P1 DPP7 RP11-1212A22.1 CLASRP INO80E U2AF2 USF2 INTS1 DDX39B DGKZ PIEZO1 SF3A2 TLE5 EEF2 ARHGAP23P1 PARP10 MAZ ACADVL PKN1 KCNAB2 MAPK8IP3 FURIN ARHGEF1
SDF4 EWSR1 ARHGAP4 PCNX3 FZR1 LRCH4 PRR12 BTBD2 STK16 NELFB ATXN7L3 PLEKHM2 ZNF768 LIMD2 HNRNPUL1 TBC1D9B KLF16 KDM5C SRRM2 RAB40C ZNF865 SF1 RP4-816N1.8 NUMA1 RPL23AP55
MSTO2P ARHGDIA CSNK1G2 SCAF1 BAG6 CTC-281F24.5 SSH3 COQ9 RHOT2 CEP131 MBOAT7 CCL23 ZNF316 ARHGAP33 SCRIB PLXND1 ABHD17A MGAT4B SCYL1 ERF FBXL19 PPP1R9B USP19 PPP1R12C ACIN1
ARFGAP1 SH3BP5L SKIC2 ABHD16B SLC75A1 NOP9 RASAL3 CLPTM1 RIN3 CCDC188 AC000078.5 ZNF691 MARK2 KLF13 SBNO2 PFKL ARHGAP45 PCSK4 SLC38A10 TEPSIN OSBPL5 TMEM102 GANAB MFAP3L ACTR1B
ELK1 BLTP2 MBD6 TWNK KMT2D DNM2 CCAR2 LTB4R2 PTPN23 MAF1 ZMIZ2 CORO1B CAPN1 RANBP3 SENP3 RASGRP2 RPS8 GRK6 RPS2 H1-10 KIFC2 IER2 WDTC1 OS9 ACTN4
GNAI2 RPL10A SART1 PGAP6 GRAMD4 RP3-431A14.4 RELA RAB35 NPEPL1 AC093162.5 ESRRA PBXIP1 CIRBP MYH9 DGCR2 SH2B1 HSF1 TSSC4 ACAP3 ZNF777 MYO15B RPS2P5 RPL7A MOB2 FLNA
SPATA2 CORO1A GNB2 UNC5CL ATF6B PNPLA6 NUCB1 NPHP4 YKT6 UNC13D FDPSP8 WDR81 TP53I13 EGLN2 RPL26 TPT1 STX16-NPEPL1 SRRT DHRS13 GMIP ZBTB12 RAB11B STAT6 CPSF1 ILF3
HNRNPUL2-BSCL2 TBC1D3B ZC3H3 FMNL1 RNF166 ARAF NCOR2 KHNYN TLN1 DLST FBXW5 SLC26A1 CCDC106 RPS24 MIB2 GTPBP6 KHSRP FLII MLLT6 MYO1G AMDHD2 SND1 USP5 HSFX1 BAHCC1
SLC36A1 RPL28 MXD4 ISY1-RAB43 EIF4A1 HLA-A SUPT5H ELF4 MAP7D1 RPS4X CNOT3 ADD1 AP5Z1 UBTF RBM42 LSM14B TNRC18 ZNF653 SPATA2L TMEM129 SYNGAP1 PTBP1 HNRNPK CNTROB ATN1
